UHMK1 (Homo sapiens): relations recorded in MSigDB transcription factor motif sets

UHMK1 has its expression controlled by ELK1; ETS1; GABPB1; MAZ; STAT1.